# GOBP_NEGATIVE_REGULATION_OF_PROTEIN_POLYMERIZATION

Organism: Homo sapiens
Source: MSigDB 2026.2.Hs, GO biological process

negative regulation of protein polymerization

Members (61):
- ADD1 (adducin 1)
- ADD2 (adducin 2)
- ADD3 (adducin 3)
- ARFGEF1 (ARF guanine nucleotide exchange factor 1)
- ARHGEF7 (Rho guanine nucleotide exchange factor 7)
- ASB2 (ankyrin repeat and SOCS box containing 2)
- AVIL (advillin)
- CAPG (capping actin protein, gelsolin like)
- CAPZA1 (capping actin protein of muscle Z-line subunit alpha 1)
- CAPZA2 (capping actin protein of muscle Z-line subunit alpha 2)
- CAPZA3 (capping actin protein of muscle Z-line subunit alpha 3)
- CAPZB (capping actin protein of muscle Z-line subunit beta)
- CARMIL1 (capping protein regulator and myosin 1 linker 1)
- CARMIL2 (capping protein regulator and myosin 1 linker 2)
- CDH5 (cadherin 5)
- CFL1 (cofilin 1)
- CLIP3 (CAP-Gly domain containing linker protein 3)
- CRACD (capping protein inhibiting regulator of actin dynamics)
- CYRIB (CYFIP related Rac1 interactor B)
- DYRK1A (dual specificity tyrosine phosphorylation regulated kinase 1A)
- EML2 (EMAP like 2)
- EPS8 (EGFR pathway substrate 8, signaling adaptor)
- FLII (FLII actin remodeling protein)
- GSN (gelsolin)
- HIP1R (huntingtin interacting protein 1 related)
- INPP5J (inositol polyphosphate-5-phosphatase J)
- KANK1 (KN motif and ankyrin repeat domains 1)
- KANK2 (KN motif and ankyrin repeat domains 2)
- KANK3 (KN motif and ankyrin repeat domains 3)
- KANK4 (KN motif and ankyrin repeat domains 4)
- LMOD1 (leiomodin 1)
- LMOD2 (leiomodin 2)
- LMOD3 (leiomodin 3)
- MAP2 (microtubule associated protein 2)
- MAPRE1 (microtubule associated protein RP/EB family member 1)
- MIR214 (microRNA 214)
- MTPN (myotrophin)
- MYADM (myeloid associated differentiation marker)
- PRKCD (protein kinase C delta)
- RDX (radixin)
- SCIN (scinderin)
- SLIT2 (slit guidance ligand 2)
- SNCA (synuclein alpha)
- SSH1 (slingshot protein phosphatase 1)
- SSH2 (slingshot protein phosphatase 2)
- SSH3 (slingshot protein phosphatase 3)
- STMN2 (stathmin 2)
- SVIL (supervillin)
- TBCD (tubulin folding cofactor D)
- TMOD1 (tropomodulin 1)
- TMOD2 (tropomodulin 2)
- TMOD3 (tropomodulin 3)
- TMOD4 (tropomodulin 4)
- TMSB4X (thymosin beta 4 X-linked)
- TRIOBP (TRIO and F-actin binding protein)
- TUBB4A (tubulin beta 4A class IVa)
- TWF1 (twinfilin actin binding protein 1)
- TWF2 (twinfilin actin binding protein 2)
- VIL1 (villin 1)
- VILL (villin like)
- WASHC2C (WASH complex subunit 2C)

Exact source: GO:0032272
